B cells, Epithelium
Mus musculus, singleCellBase

Papers: Aging-Associated Alterations in Mammary Epithelia and Stroma Revealed by Single-Cell RNA Sequencing
Tissue: Epithelium

Markers, PMID 33378681 (2):
- Cd79b (CD79B antigen)
- Cd79a (CD79A antigen (immunoglobulin-associated alpha))
